# MP_PULMONARY_FIBROSIS

Organism: Mus musculus
Source: MSigDB 2026.2.Mm, Mammalian Phenotype Ontology

formation of fibrous tissue within the lung often resulting from inflammation or injury

Members (42):
Ackr3, Cav1, Cd59a, Cftr, Cish, Copa, Cox4i2, Cpb2, Ctsk, Cxcr3, Cysltr2, Dkc1, Egr1, Entpd1, Golga2, Hck, Id1, Il13, Lyst, Nfe2l2, Pik3cb, Plat, Plau, Plg, Pot1a,
Psen2, Ptgs2, Rbm7, Relb, Rgs16, Rxfp1, Sftpd, Spta1, Sting1, Thy1, Tomm5, Trp53, Twsg1, Upk1a, Usp38, Wwtr1, Zfp451

Exact source: MP:0006050
